Organism: Rattus norvegicus
Source: Rat Genome Database disease ontology annotations
Evidence codes: ISO sequence orthology; ISS sequence or structural similarity

Genes annotated directly (1):
- Katnip (katanin interacting protein): ISO from OMIM; ISO from ClinVar PMID:16199547; ISS from MouseDO

Disease: Joubert Syndrome 26
A Joubert syndrome characterized by global developmental delay and cerebellar hypoplasia that has material basis in homozygous mutation in the KIAA0556 gene on chromosome 16p12.
Identifier: DOID:0110995
Synonyms: JBTS26; KATNIP & KIAA0556-RELATED DISORDERS; KATNIP-RELATED CONDITION; KIAA0556-RELATED DISORDERS
Parent terms: is a Joubert syndrome
